# increased pancreatic islet number

Organism: Mus musculus
Source: Mouse Genome Informatics, Mammalian Phenotype annotations of single-gene genotypes

increase in the number of the clusters of hormone-producing cells that are scattered throughout the pancreas

Genes whose perturbation gives this phenotype (11):
- Ctf1 (cardiotrophin 1): Ctf1<tm1Msd>/Ctf1<tm1Msd> PMID:21803294
- Tlr3 (toll-like receptor 3): Tlr3<tm1Flv>/Tlr3<tm1Flv> PMID:19357791
- Brd2 (bromodomain containing 2): Brd2<Gt(RRT234)Byg>/Brd2<+> PMID:19883376
- Gcg (glucagon): Gcg<tm1Yhys>/Gcg<tm1Yhys> PMID:19819987
- Gdf11 (growth differentiation factor 11): Gdf11<tm1Sjl>/Gdf11<+> PMID:15548585
- Bad (BCL2-associated agonist of cell death): Bad<tm1Sjk>/Bad<tm1Sjk> PMID:18223655
- Cpe (carboxypeptidase E): Cpe<fat>/Cpe<fat>
- Pax2 (paired box 2): Pax2<1Neu>/Pax2<1Neu> PMID:15012626; Pax2<1Neu>/Pax2<+> PMID:15012626
- Lep (leptin): Lep<ob>/Lep<ob> PMID:17465682
- Akt2 (Akt serine/threonine kinase 2): Akt2<tm1.1Mbb>/Akt2<tm1.1Mbb> PMID:11387480
- Gt(ROSA)26Sor (gene trap ROSA 26, Philippe Soriano): Gt(ROSA)26Sor<tm1.1(Mir26a-1)Coh>/? PMID:24114270

Identifier: MP:0009167
Synonyms: increased islands of Langerhans number; increased islet cell number; increased islet of Langerhans number
Parent terms: is a abnormal pancreatic islet number
